# PMC4388387-pone.0122333.s001.xls-MDA-MB-468 WTG Down 6h-Unnamed 1

Organism: Homo sapiens
Source: Enrichr library Rummagene signatures
Set type: gene sets mined from supplementary tables of open-access papers
Resource: https://rummagene.com/

Labelled down (18):
CHST9 STARD13 MAP3K13 IL12A PLEKHS1 CLDN8 BMP2 KDR PPP1R3C IL7R STC1 CA2 TLR1 IGFBP5 SLC15A2 PCDH8 KLHL38 FBXO32

Study: PMC4388387
